Organism: Xenopus laevis
Source: Alliance of Genome Resources disease annotations
Evidence codes: IEA electronic annotation

Associated genes (2):
- tspear.S (thrombospondin-type laminin G domain and EAR repeats S homeolog): implicated via orthology, IEA based on TSPEAR (Hsa)
- tspear.L (thrombospondin-type laminin G domain and EAR repeats L homeolog): implicated via orthology, IEA based on TSPEAR (Hsa)

Disease: autosomal recessive nonsyndromic deafness 98
An autosomal recessive nonsyndromic deafness that has material basis in mutation in the TSPEAR gene on chromosome 21q22.
Identifier: DOID:0110540
Synonyms: autosomal recessive deafness 98; autosomal recessive nonsyndromic hearing loss 98; DFNB98
Parent terms: is a autosomal recessive nonsyndromic deafness
